Organism: Homo sapiens
Source: Enrichr library Reactome 2022
Set type: genes taking part in a curated pathway
Resource: https://reactome.org/download-data

Genes (29):
NAB2, UTRN, MPZ, POU3F2, SOX10, SMARCA4, TEAD1, CYP51A1, MAG, GJB1, HDAC2, SREBF2, PXMP2, DRP2, POU3F1, LAMA2, ADGRV1, SCD5, ADGRG6, LAMC1, EGR2, YAP1, PLPPR3, PRX, LAMB1,
HMGCR, WWTR1, DAG1, NAB1

Gene set: EGR2 And SOX10-mediated Initiation Of Schwann Cell Myelination R-HSA-9619665
